microtubule (GO:0005874)
Mus musculus, miEAA, GO Annotations indirect mature

microRNAs (235):
mmu-let-7b-5p, mmu-miR-101a-3p, mmu-miR-101b-3p, mmu-miR-105, mmu-miR-106b-5p, mmu-miR-10a-5p, mmu-miR-10b-5p, mmu-miR-1188-5p, mmu-miR-1192, mmu-miR-1195, mmu-miR-1199-5p, mmu-miR-124-3p, mmu-miR-1264-3p, mmu-miR-128-3p, mmu-miR-129-1-3p, mmu-miR-129-2-3p, mmu-miR-129-5p, mmu-miR-1306-5p, mmu-miR-132-3p, mmu-miR-134-5p, mmu-miR-136-5p, mmu-miR-140-5p, mmu-miR-143-5p, mmu-miR-144-3p, mmu-miR-146a-5p,
mmu-miR-149-5p, mmu-miR-150-5p, mmu-miR-155-5p, mmu-miR-15a-5p, mmu-miR-17-5p, mmu-miR-181a-5p, mmu-miR-181b-5p, mmu-miR-1839-5p, mmu-miR-185-5p, mmu-miR-188-5p, mmu-miR-1896, mmu-miR-18a-5p, mmu-miR-18b-5p, mmu-miR-1904, mmu-miR-1906, mmu-miR-190a-5p, mmu-miR-1934-5p, mmu-miR-193a-3p, mmu-miR-193b-3p, mmu-miR-1941-5p, mmu-miR-1942, mmu-miR-1943-5p, mmu-miR-1946a, mmu-miR-1946b, mmu-miR-1954,
mmu-miR-1955-5p, mmu-miR-1956, mmu-miR-1958, mmu-miR-1964-5p, mmu-miR-1971, mmu-miR-1981-5p, mmu-miR-199a-5p, mmu-miR-199b-3p, mmu-miR-19b-3p, mmu-miR-200a-3p, mmu-miR-200b-3p, mmu-miR-203-3p, mmu-miR-204-5p, mmu-miR-205-5p, mmu-miR-210-3p, mmu-miR-211-5p, mmu-miR-2136, mmu-miR-218-5p, mmu-miR-2183, mmu-miR-22-5p, mmu-miR-223-3p, mmu-miR-24-3p, mmu-miR-26a-5p, mmu-miR-27a-3p, mmu-miR-290a-5p,
mmu-miR-291a-3p, mmu-miR-292a-5p, mmu-miR-294-3p, mmu-miR-295-3p, mmu-miR-297a-5p, mmu-miR-297b-3p, mmu-miR-297b-5p, mmu-miR-297c-5p, mmu-miR-298-5p, mmu-miR-29a-3p, mmu-miR-29b-3p, mmu-miR-301b-3p, mmu-miR-302a-3p, mmu-miR-302b-3p, mmu-miR-302d-3p, mmu-miR-3061-3p, mmu-miR-3064-5p, mmu-miR-3065-5p, mmu-miR-3067-5p, mmu-miR-3071-5p, mmu-miR-3072-3p, mmu-miR-3073a-5p, mmu-miR-3074-5p, mmu-miR-3076-5p, mmu-miR-3078-5p,
mmu-miR-3082-3p, mmu-miR-3082-5p, mmu-miR-3084-3p, mmu-miR-3085-3p, mmu-miR-3087-3p, mmu-miR-3089-5p, mmu-miR-3090-3p, mmu-miR-3093-5p, mmu-miR-3097-5p, mmu-miR-30a-5p, mmu-miR-30b-5p, mmu-miR-30c-5p, mmu-miR-30d-5p, mmu-miR-30e-5p, mmu-miR-31-5p, mmu-miR-3102-5p, mmu-miR-3104-5p, mmu-miR-3105-3p, mmu-miR-3106-5p, mmu-miR-3110-5p, mmu-miR-3113-5p, mmu-miR-324-3p, mmu-miR-325-3p, mmu-miR-328-3p, mmu-miR-329-3p,
mmu-miR-337-5p, mmu-miR-338-5p, mmu-miR-339-5p, mmu-miR-340-5p, mmu-miR-343, mmu-miR-344-3p, mmu-miR-344c-3p, mmu-miR-344d-3p, mmu-miR-344e-3p, mmu-miR-3470a, mmu-miR-3473a, mmu-miR-3473b, mmu-miR-3473c, mmu-miR-34a-5p, mmu-miR-34b-5p, mmu-miR-34c-5p, mmu-miR-3572-3p, mmu-miR-362-3p, mmu-miR-362-5p, mmu-miR-363-5p, mmu-miR-378a-3p, mmu-miR-384-5p, mmu-miR-409-3p, mmu-miR-410-3p, mmu-miR-425-5p,
mmu-miR-448-3p, mmu-miR-449a-5p, mmu-miR-449b, mmu-miR-449c-5p, mmu-miR-466a-3p, mmu-miR-466b-3p, mmu-miR-466c-3p, mmu-miR-466d-3p, mmu-miR-466d-5p, mmu-miR-466e-3p, mmu-miR-466f-3p, mmu-miR-466i-3p, mmu-miR-466i-5p, mmu-miR-466k, mmu-miR-466l-5p, mmu-miR-466m-3p, mmu-miR-466n-3p, mmu-miR-466o-3p, mmu-miR-466p-3p, mmu-miR-466q, mmu-miR-467f, mmu-miR-467g, mmu-miR-495-3p, mmu-miR-500-3p, mmu-miR-501-3p,
mmu-miR-504-5p, mmu-miR-5101, mmu-miR-5104, mmu-miR-5110, mmu-miR-5114, mmu-miR-5123, mmu-miR-5124a, mmu-miR-5125, mmu-miR-5127, mmu-miR-5135, mmu-miR-541-5p, mmu-miR-544-3p, mmu-miR-544-5p, mmu-miR-546, mmu-miR-653-5p, mmu-miR-654-3p, mmu-miR-665-3p, mmu-miR-669a-5p, mmu-miR-669b-5p, mmu-miR-669c-3p, mmu-miR-669f-3p, mmu-miR-669f-5p, mmu-miR-669h-3p, mmu-miR-669i, mmu-miR-669j,
mmu-miR-669k-3p, mmu-miR-669l-5p, mmu-miR-669m-3p, mmu-miR-669p-5p, mmu-miR-684, mmu-miR-686, mmu-miR-691, mmu-miR-692, mmu-miR-703, mmu-miR-706, mmu-miR-709, mmu-miR-712-5p, mmu-miR-713, mmu-miR-741-3p, mmu-miR-742-3p, mmu-miR-743a-3p, mmu-miR-743b-3p, mmu-miR-743b-5p, mmu-miR-758-3p, mmu-miR-759, mmu-miR-760-5p, mmu-miR-762, mmu-miR-764-5p, mmu-miR-7b-5p, mmu-miR-804,
mmu-miR-8103, mmu-miR-875-3p, mmu-miR-875-5p, mmu-miR-876-3p, mmu-miR-876-5p, mmu-miR-878-5p, mmu-miR-882, mmu-miR-883a-3p, mmu-miR-883b-3p, mmu-miR-9-5p
